Organism: Homo sapiens
Source: Probes & Drugs

Targets (8):
- HTR1A (5-hydroxytryptamine receptor 1A): antagonist; biochemical pActivity 5.8
- HTR1D (5-hydroxytryptamine receptor 1D): antagonist; biochemical pActivity 5.2
- HTR2A (5-hydroxytryptamine receptor 2A): antagonist; biochemical pActivity 6.33
- HTR2C (5-hydroxytryptamine receptor 2C): antagonist; biochemical pActivity 6.17
- HTR5A (5-hydroxytryptamine receptor 5A): antagonist; biochemical pActivity 5.3
- HTR6 (5-hydroxytryptamine receptor 6): antagonist; biochemical pActivity 7.7; cellular pActivity 7.48
- HTR7 (5-hydroxytryptamine receptor 7): antagonist; biochemical pActivity 6.8
- SLC6A4 (solute carrier family 6 member 4): biochemical pActivity 5.33

Compound: BGC 20-761
